Pathway: mTORC1-mediated signalling
Species: Rattus norvegicus
Database: Reactome, Enrichment Map gene sets
Identifier: 10184547
Note: members projected from human orthologs

Genes (23):
Lamtor4, Eif4ebp1, Mtor, Eif4e, Ywhab, Mlst8, Rragd, Akt1s1, Rheb, Rragb, Eif4g1, Lamtor5, ENSRNOG00000066475, Rptor, Rragc, Eef2k, Lamtor1, Rps6, Fkbp1a, Rps6kb1, Rraga, Slc38a9, Lamtor3
